exc-7
Caenorhabditis elegans, WormEnrichr library PPI Hubs BioGRID 2018

Set type: interaction partners of the named gene

Genes (13):
- asd-1 (RRM domain-containing protein)
- asd-2 (K Homology domain-containing protein;RNA-binding protein asd-2)
- brp-1 (uncharacterized protein)
- C33E10.10 (DeHydrogenases, Short chain)
- C50D2.1 (Ntox44 domain-containing protein;Peptidase S1 domain-containing protein)
- etr-1 (RRM domain-containing protein)
- F46H5.7 (AMPK1_CBM domain-containing protein)
- imb-2 (Importin N-terminal domain-containing protein)
- mec-8 (RRM domain-containing protein)
- R02F2.5 (Prion-like-(Q/N-rich)-domain-bearing protein)
- rad-54.L2 (Helicase ARIP4;Helicase ATP-binding domain-containing protein)
- unc-75 (RRM domain-containing protein)
- uso-1 (Uso1_p115_head domain-containing protein)
